Organism: Homo sapiens
Source: Enrichr library GlyGen Glycosylated Proteins 2022
Set type: proteins carrying a glycan
Resource: https://www.glygen.org/

Genes (9):
PTPRC NAGA REN CEL TFRC RHO KLK3 CGA CD59

Gene list: G16828VN
